Gene list: X chromosome (GO:0000805)
Species: Caenorhabditis elegans
Database: WormEnrichr library Coexpression Predicted GO Cellular Component 2018
Set type: genes predicted for the term from their co-expression with genes already linked to it

Genes (119):
depd-5, apc-17, pqe-1, adr-1, hcp-6, pqn-59, ced-9, xpo-1, src-1, lin-35, din-1, sdc-3, ubr-5, sin-3, phf-10, sdc-1, lin-15B, ctr-9, let-526, pqn-80, lsy-12, sas-1, cmtr-1, mep-1, cdc-14,
cbp-1, let-765, cam-1, npp-10, zen-4, smc-3, efl-1, let-711, unc-84, pis-1, arid-1, pola-1, efn-4, smk-1, set-26, lex-1, dpy-26, taf-1, F54B3.1, hrpr-1, wnk-1, rbr-2, sma-1, soap-1, ssl-1,
tlk-1, evl-14, cdl-1, tam-1, rgr-1, isw-1, scc-2, hmr-1, lat-1, sam-10, afd-1, sop-2, ani-1, nrde-3, atg-2, pat-3, trr-1, apr-1, cdc-25.2, egl-27, lin-13, set-16, atm-1, coh-1, capg-1,
bet-1, unc-40, pig-1, sftb-1, sax-3, smc-4, tim-1, magi-1, let-418, spt-5, top-2, dpy-22, icp-1, ebax-1, pop-1, ama-1, prp-8, hsr-9, him-1, pole-1, mix-1, emb-5, hmp-1, rme-6, lin-12,
daf-1, trpp-9, scc-3, cnt-2, mel-28, snrp-200, sor-1, lrp-2, dpy-28, vab-1, dcp-66, ten-1, gon-4, jmjd-2, spr-4, let-363, fcd-2, sax-7, dpy-21
